PMC7825356-8844261.f3.docx-110-ZFAT ZFAT
Homo sapiens, Enrichr library Rummagene transcription factors

Study: PMC7825356
Set type: gene sets mined from supplementary tables of open-access papers
Resource: https://rummagene.com/

Genes (51):
- ABCG2 (ATP binding cassette subfamily G member 2 (JR blood group))
- ABRAXAS1 (abraxas 1, BRCA1 A complex subunit)
- ADGRB1 (adhesion G protein-coupled receptor B1)
- AFF1 (ALF transcription elongation factor 1)
- AGO2 (argonaute RISC catalytic component 2)
- ARC (activity regulated cytoskeleton associated protein)
- ARHGAP24 (Rho GTPase activating protein 24)
- ATOH1 (atonal bHLH transcription factor 1)
- CCSER1 (coiled-coil serine rich protein 1)
- CHRAC1 (chromatin accessibility complex subunit 1)
- COL22A1 (collagen type XXII alpha 1 chain)
- DENND3 (DENN domain containing 3)
- DMP1 (dentin matrix acidic phosphoprotein 1)
- FAM135B (family with sequence similarity 135 member B)
- FAM13A (family with sequence similarity 13 member A)
- GPAT3 (glycerol-3-phosphate acyltransferase 3)
- GPR20 (G protein-coupled receptor 20)
- GPRIN3 (GPRIN family member 3)
- GRID2 (glutamate ionotropic receptor delta type subunit 2)
- HERC3 (HECT and RLD domain containing E3 ubiquitin protein ligase 3)
- HERC6 (HECT and RLD domain containing E3 ubiquitin protein ligase family member 6)
- HPSE (heparanase)
- HSD17B13 (hydroxysteroid 17-beta dehydrogenase 13)
- JRK (Jrk helix-turn-helix protein)
- KCNK9 (potassium two pore domain channel subfamily K member 9)
- KHDRBS3 (KH RNA binding domain containing, signal transduction associated 3)
- KLHL8 (kelch like family member 8)
- LY6K (lymphocyte antigen 6 family member K)
- LYNX1 (Ly6/neurotoxin 1)
- LYNX1-SLURP2 (LYNX1-SLURP2 readthrough)
- MAPK10 (mitogen-activated protein kinase 10)
- MEPE (matrix extracellular phosphoglycoprotein)
- MMRN1 (multimerin 1)
- NAP1L5 (nucleosome assembly protein 1 like 5)
- NKX6-1 (NK6 homeobox 1)
- PIGY (phosphatidylinositol glycan anchor biosynthesis class Y)
- PKD2 (polycystin 2, transient receptor potential cation channel)
- PPM1K (protein phosphatase, Mg2+/Mn2+ dependent 1K)
- PSCA (prostate stem cell antigen)
- PTK2 (protein tyrosine kinase 2)
- PTP4A3 (protein tyrosine phosphatase 4A3)
- PTPN13 (protein tyrosine phosphatase non-receptor type 13)
- PYURF (PIGY upstream open reading frame)
- SLC45A4 (solute carrier family 45 member 4)
- SMARCAD1 (SNF2 related chromatin remodeling ATPase with DExD box 1)
- SNCA (synuclein alpha)
- SPARCL1 (SPARC like 1)
- SPP1 (secreted phosphoprotein 1)
- THEM6 (thioesterase superfamily member 6)
- TRAPPC9 (trafficking protein particle complex subunit 9)
- WDFY3 (WD repeat and FYVE domain containing 3)
